Gene list: Increased connective tissue (HP:0009025)
Species: Homo sapiens
Database: Enrichr library Human Phenotype Ontology
Set type: genes associated with a phenotype
Resource: http://www.human-phenotype-ontology.org/

Genes (9):
- AIFM1 (apoptosis inducing factor mitochondria associated 1)
- COL6A2 (collagen type VI alpha 2 chain)
- DYSF (dysferlin)
- LMNA (lamin A/C)
- PLEC (plectin)
- RYR1 (ryanodine receptor 1)
- TCAP (titin-cap)
- TNPO3 (transportin 3)
- TNXB (tenascin XB)
